cardiac conduction system
Danio rerio, Alliance of Genome Resources curated wild-type expression

Anatomical system located in the heart that initiates and propagates heart contraction.  The cardiac pacemaker.

Identifier: ZFA:0005063
Synonyms: cardiac pacemaker; central conduction system
Parent terms: is a anatomical entity; is a anatomical system; part of heart
Child terms with annotated genes: sinoatrial node (2); atrioventricular ring (9); sinoatrial ring (3)
Aspect: zebrafish anatomy

Genes expressed here (2):
- hmox1a (heme oxygenase 1a): (Larval:Day 4, immunohistochemistry) PMID:26994186
- bmp4 (bone morphogenetic protein 4): (Hatching:Long-pec, RNA in situ) PMID:21304516

Further genes annotated to more specific terms (12):
hey2 notch1b vcana fzd9b tbx2b nrg1 isl1a spp1 has2 fgf13a shox2 nppa
